Factor: ARNTL (basic helix-loop-helix ARNT like 1)
Species: Homo sapiens
Database: ChIP-Atlas target genes
Method: ChIP-seq peaks within 1 kb of the transcription start site, averaged over public experiments; at most 1,000 genes are listed

Genes ranked by mean peak score (1000):
NKIRAS1, NR1D2, CRY2, PER2, RALGDS, TEF, CRY1, ANKRD12, MTHFD1L, EIF5A2, GET4, NPTN, AVPI1, PER3, GTF3A, NR6A1, CCDC85B, LAMP1, PLD6, TMEM116, ERP29, BLOC1S3, TRAPPC6A, NR1D1, AGAP11,
DBP, IFT38, CREBRF, RORC, USP36, RRAGC, YPEL5, SLC25A13, GGA2, MARCHF8, RAD9A, GYG1, NOL8, CENPP, PIP4P1, OSGIN1, TBCEL-TECTA, TBCEL, EMC2, TMEM185B, PC, FAM117B, HERC3, GBE1, PLEKHG2,
CAMKK1, CDK4, HIF1A, TXNIP, CLN6, LAMTOR4, PIGW, MYO19, KAT5, COMMD8, FNIP1, ZNRF2, MICAL2, SNRPE, ATXN2, SOX12, OSBPL1A, LDHA, SLC25A10, SLC35A5, ATG3, PHKG2, MAP2K7, BHLHE40, LRRC56,
KHDRBS1, HPS1, KLF11, SLC20A1, FAM76A, PUM2, PMS2, AIMP2, DUSP7, EPM2A, RRP9, PARP3, MRPL40, HIRA, ATIC, DUSP28, ANKMY1, CIART, CCDC24, ASPH, HLF, VPS26A, MAPK6, HPS5, GTF2H1,
RMND1, DCPH1, HSF2, HNRNPF, EIF4G1, STMN1, TRAPPC2L, GALNS, SYNRG, PPFIA4, WBP2, LIN54, RAB3IL1, PPP1R3C, RNMT, MIMS1, CPEB1, HSPBAP1, NPM1, PPAT, PAICS, GNPDA1, CEP63, ANAPC13, G6PC3,
SCAF11, UBAP2L, LTAP1, THNSL1, NAMPT, ISOC2, ZNF84, GMFB, CUTA, LRRC58, SNAP29, PI4KA, DACT3, SENP8, MYO9A, FBXO5, MTCH2, HBP1, CLCN7, POLR1D, FOXRED2, CHAMP1, ASS1, RELL1, PTBP1,
IER3, SLC30A1, EIF4A1, LONP1, CATSPERD, EPB41L4B, ILF3, TRIM8, SERF2, UBE2Q1, QKI, CBFA2T2, SLC16A1, PDP2, MAL2, HMGN2, UTP18, MBTD1, SIRT1, RLF, TSPAN4, MTHFR, CLCN6, ZNF292, EXOSC5,
BCKDHA, HES1, PLEKHF2, WDSUB1, SLC49A4, LRP2BP, ANKRD37, SLBP, POLI, NUCLEOLIN, CDK5R1, DDX5, SERPINE1, RHEBL1, IFRD2, LARP1, UBR5, ZNF706, TCERG1, KHK, PPFIBP2, NEURL2, CTSA, HCFC2, GLT8D2,
TIMM22, MVB12A, PCGF1, EPOP, UVRAG, ESYT1, COX14, WDR62, THAP8, AMDHD2, ZNF239, UCKL1, DNPH1, BHLHE41, MXD3, C10orf95, BTF3L4, RNF43, CNNM2, DEAF1, TXNDC12, TMEM80, FBH1, ANKRD16, GLS,
DDT, AGO1, CCDC107, CORO7-PAM16, CORO7, LNX2, PUS7, SNAI1, UNC79, BTBD7, EEF2K, ACAP2, MRPL45, UBTD1, MMS19, SNN, DDTL, G3BP1, ADK, MDGA2, CCDC6, PRDX6, MAPK8, SNX12, MYL12A,
ADSL, SLC35B2, SCN5A, MRPL36, ADNP2, CIPC, RASA4B, HSF1, BOP1, DGLUCY, RFESD, SLC12A7, XKR9, LACTB2, DGAT2, EIF3A, PINX1, RIMOC1, PNO1, TATDN2, TRIP6, MATCAP2, TIMM44, CHKA, ANLN,
TBC1D17, AKT1S1, STK35, ATP6V1B2, ZBTB40, CAPN7, KLF16, SUMF1, AEN, HOXC13, DHDDS, PER1, ZBTB37, PGP, COLEC11, TBC1D13, THAP5, DNAJB9, L3HYPDH, JKAMP, HOOK2, WASHC2C, XYLB, AFG3L2, LCORL,
STK4, MACROD1, ZC3H4, SQLE, RPS6KA4, RAD50, BNIP3, TBL1X, SMYD2, UNKL, RSAD1, ALDH18A1, GTF2A1, OSBPL2, WDR89, SLF2, DCAF4, ZDHHC23, ABCF1, SCAP, YARS1, S100PBP, ZNF263, RPIA, RASA4,
ODC1, MIEN1, CCDC86, HK2, SOD2, PGRMC2, WTAP, PDE4A, PSME3, ARRDC4, CAD, UNC5D, MEPCE, CGN, ZCWPW1, LTV1, NOP14, GRK4, FRAT2, OSGEP, APEX1, SYNCRIP, TRPC4AP, ZNF57, CANX,
SIAH2, RBBP6, MEX3D, WASHC2A, TBC1D5, DFFA, SLC25A36, YAP1, ARL4A, ZZZ3, TBCB, POLR2I, ARFGEF2, SPNS1, TRIM37, NUDCD3, KPNA3, ZNF195, MAN1B1, DPH1, HDHD5, B9D1, SLC7A8, PRMT1, YPEL1,
ZBTB35, IRS4, DENR, RTN3, ZNF124, XRN2, SLC33A2, DHODH, INO80, RPUSD4, SIRAL1, ERLIN1, ITPRIPL2, NTMT1, MLLT1, PDHB, CC2D1B, SLC25A26, SLC35A4, APBB3, ZFPM1, HMGCR, ARL2, HEMK2, KHSRP,
RGS9BP, ANKRD27, SLC25A40, DBF4, UNC93B1, COPS7A, GDI2, SLC12A9, NAPA, MARCHF7, MAPK1, ALDH3B1, GEMIN7, DNAJB5, GALNT11, MAP4K5, ATL1, TMEM14C, PDIA4, ZNF296, NEMP1, SELENOS, NUP188, DOLK, ACY1,
TWNK, MRPL43, TTC7A, MCFD2, HNRNPD, CD164, EIF4H, SEC31A, GIGYF1, NOCT, PNPLA7, PPM1H, CNPY3, DPP3, TIMELESS, SPOUT1, RRAGB, ATP6V1H, LRFN4, PRUNE2, RNF13, KDM4C, TET3, ELOVL7, PDK2,
PRMT2IP, TBK1, SLC29A1, SLC25A16, HMOX1, PDPR, SFXN2, ARL3, CNDP2, TOR3A, VPS8, ACAD9, METTL1, EEF1AKMT3, PFN2, FAF1, SLC41A1, NREP, SMAD2, UBE2V2, SHMT2, PPIA, TUBB, LNX1, MICU1,
POLR2H, POLD2, HES4, MSTO1, CLCN2, NFX1, ZFP91, ANAPC4, SCMH1, SEC14L1, AKAP10, RPF2, NRDC, OTUD1, SPRING1, RNFT2, AATF, HAGHL, NRAS, NAB2, LIN52, ALDH6A1, SNX8, HDAC4, HNRNPDL,
SGTB, NLN, RPSA, KIAA0513, LIG3, TMEM38A, SMIM7, ENOPH1, PYCR3, GTF3C2, STK40, PFAS, BLOC1S1, UBE2F, CNPY2, DDX3X, SF3B1, ZNF696, WDR25, WARS1, HSPA4, ELAVL2, GARS1, FAM86B2, SLC4A2,
HACL2, SLC25A33, FLCN, OSER1, LMLN, DRC9, CCDC91, NLGN1, TSTD2, NCBP1, QDPR, MACROD2, TUBA1C, LRIG1, HNRNPL, UTP11, TRPM7, SRP54, FKBP5, TBC1D15, LDLR, SPATA9, RHOBTB3, PNPO, HSPH1,
STAG3, GPC2, STX4, SLC39A11, CTHRC1, HERPUD1, BAHCC1, MET, ZNF331, PSMD14, REPIN1, PKN1, GPR146, CLN8, LUC7L2, NME2, PKN2, RIOK3, HEXA, PSMD9, HPD, STAT1, TPP2, ANO6, SAGE1,
CT45A10, LAMC1, PCBP1, TENT5B, SLC2A13, PLEKHN1, PES1, SLC2A8, STAG1, CMTR2, RPL27, YTHDF1, AP5Z1, ACTN2, KMT2A, ANXA4, HPF1, RCBTB1, NUP50, RBM15, DHX33, TANC2, ZNF441, IGSF9, ZNF438,
ZNF286A, DCBLD1, ARHGEF3, ADAMTS17, BSG, SRFBP1, CLTC, TATDN1, NDUFB9, RHOBTB2, SLC7A2, EVL, ALG13, LOX, M6PR, KLRG1, MLST8, ADCK5, SEPTIN9, MCCC2, FAABTP, MARS2, GPX1, DAZAP1, STARD9,
DCK, ENO1, MRM3, GLOD4, CAMLG, GIPC1, IARS1, MXI1, NT5DC3, PNMA6A, MRPS18B, LAP3, ATP6V1C1, CEMP1, SPG21, COQ8A, POLR3E, ZBTB25, ZBTB1, CISD1, ERCC6, ANGEL1, YBX3, GNAI1, ZNF318,
PFDN2, NIT1, SOCS5, SCO2, ZNF248, MARVELD1, CCDC9, SLC67A1, EIF3B, RBM15B, PPP1R3D, FAM217B, SH3GL3, TMEM53, ARMH1, NDUFAF5, ESF1, NMRAL1, HMOX2, SRRM1, TOMM34, OTULIN, KMT2E, SPG11, CITED2,
CDCA7L, TAF9, RAD17, AK6, LRIG3, ADISSP, CFL2, RHEB, PABPC1, HMGA2, COQ10B, CUL9, HIVEP1, CD320, ATP6V0B, PPP1R11, USP32, SETDB1, DPP7, KLHL32, DUS3L, ACVR2B, KAT6A, ISG20, TMEM184A,
SUMO2, SCFD2, ITFG2, SURF6, SHMT1, JUNB, NDUFAF4, PPRC1, CCDC88C, FANCC, SIX4, BCAS3, NNT, PLAAT1, PRPF3, ADCK1, CYRIB, NAT10, DUSP2, ZFP36L2, SEC61G, PTP4A2, RUFY3, RNH1, TENT4A,
RANBP3, ASAH1, PDE8A, SGO1, BORCS6, SLC39A1, CREB3L4, EEF1AKMT4-ECE2, EEF1AKMT4, ALG3, ESRP2, RAD23A, BAX, ZNF771, RGS2, MTRNR2L2, RSL1D1, PCCB, AFAP1L1, CYB561, ZC3H8, NDRG1, RAB24, PRELID1, CDV3,
ELK4, STX6, DEPDC7, DDX18, SAYSD1, RASSF1, ZNF76, ERLIN2, UNK, BMP2K, ELOVL4, GOLIM4, TNPO2, MAT2A, LMNA, PIMREG, PCOTH, MIPEP, STK33, DDX43, EN2, FBXW8, TMEM97, NPL, GOLGA8A,
ARHGEF10, NQO1, TSR3, GNPTG, POP7, SLC25A30, PUM1, PTPRS, CUL4B, CDIP1, LSM14B, TSN, TOMM20, ATL3, GABARAPL2, ADAMTS6, WDPCP, MDH1, PKM, POLR3H, FAM86B1, WASHC4, CYTH1, SLC43A1, ERI1,
PHF20, TEN1, ACOX1, LRRC8B, HNRNPA1, CBX5, TOP3A, SMCR8, PRPF39, UBE2K, GLYATL1, CR2, RARA, SLC2A4RG, FAM156B, FAM156A, GAS2L3, MDN1, ANKRD28, LSS, EIF4E, TRMO, NDUFAF6, KLF9, PPP1R3E,
UBE2B, CDKL3, RRP1B, HSF2BP, ATOSA, SMG1, RNF145, EIF3K, PDK1, KAT7, IFI30, LDHB, PRKAR1B, DNAJC3, FTL, PDE12, MYDGF, COL26A1, H2BC12, HSPE1-MOB4, HSPE1, HSPD1, SH2D4A, H2AC12, PPP1R3B,
CMSS1, CERS6, WNT2B, BFAR, KMT2D, ZC3H6, PTCD3, POLR1A, FLYWCH2, PEX3, ADAT2, FAM3C, SLC25A38, NR2F2, SNAP25, YBX1, ZBTB11, DYM, NRL, BATF3, UCP2, SLC39A6, RAB21, TP53INP1, PIM3,
NME1-NME2, NME1, TTLL4, P3H2, SLC19A1, SNRPA, ACTMAP, ENTPD6, BMPR1B, SLC35H1, CCDC126, OGDH, ZBTB10, QTGAL, CHSY1, UBE2Q2, SYNE2, REXO2, ELK1, ANKRD10, GNAT2, AMPD2, SLC6A15, BCAT1, SRRD,
HPS4, PRELID3A, PPIF, CCNE2, JPH1, DERL3, ZBTB7B, CNOT4, MTRNR2L8, NUTM1, NOP10, CASC3, UBE3D, CKS2, CCNG2, PTCD1, CPSF4, RASD2, ICAM5, SPHK1, SLC19A2, AGFG2, HSPB1, MEA1, KLHDC3,
USP6NL, UTP3, SPNS2, SEC24D, NUP35, DVL2, DDIT3, SLC5A6, ATRAID, LFNG, KLF6, ABCA3, MAX, PBRM1, GNL3, SLC60A2, DIAPH1, RTN4RL2, JAG1, CYC1, HUS1, SH3BP2, ALCAM, SC5D, KLF10,
NET1, ABHD6, ASPSCR1, SHLD2, GLUD1, STARD4, MED28, CABIN1, WDR81, ORC4, MBD5, PET117, KAT14, SCLT1, C4orf33, REX1BD, CLUH, ARF4, LOC114841035, FKBP2, WDR43, METTL13, VPS33A, SPRYD4, CFAP410,
CSTF1, AURKA, SNX5, CDK18, TGFB2, POLB, LPIN2, NUP42, MNT, TCFL5, AKAP1, RCCD1, SMDT1, ZNRF3, DSC2, PFKFB3, TMEM243, SUZ12, APEH, COPRS, HAPSTR1, KCNAB2, MINDY2, UBXN6, PIP4K2C
